19699293-TableS4
Homo sapiens, Harmonizome dataset GeneSigDB Published Gene Signatures

Study: PMID:19699293
Link: http://genesigdb.org/genesigdb/signaturedetail.jsp?signatureId=19699293-TableS4
Set type: PubMedID
Association: gene-PubMedID associations by PubMedID of publication reporting gene signature
Measurement: association by data aggregation

Genes (23):
IFITM1, IGFBP5, MMP9, HSD17B14, ECI2, OPN3, NPY1R, ALDH3A2, TSPYL5, ITGBL1, SCUBE2, TCN1, TK1, SLC37A1, CA9, RAD21, NUP210, INPP5J, FBP1, FGF18, EBF4, RERGL, CCNE2
